atrial cardiac muscle tissue morphogenesis
Bos taurus, Gene Ontology annotations

The process in which the anatomical structure of cardiac atrium muscle is generated and organized.

Identifier: GO:0055009
Synonyms: atrial heart muscle morphogenesis; atrial myocardium morphogenesis; cardiac atrium muscle morphogenesis
Parent terms: is a cardiac muscle tissue morphogenesis; part of cardiac atrium morphogenesis; part of atrial cardiac muscle tissue development
Aspect: biological process
Evidence codes: IEA electronic annotation

Genes annotated directly: involved in, IEA (4):
BMP10, ENG, NOG, PROX1
